microRNA set: FPR2
Species: Homo sapiens
Database: miEAA, miRTarBase mature

microRNAs (26):
hsa-miR-1200 hsa-miR-1248 hsa-miR-125a-3p hsa-miR-3074-5p hsa-miR-3140-5p hsa-miR-3160-3p hsa-miR-371a-5p hsa-miR-371b-5p hsa-miR-372-5p hsa-miR-373-5p hsa-miR-378a-5p hsa-miR-3934-5p hsa-miR-4427 hsa-miR-4487 hsa-miR-4757-5p hsa-miR-5088-3p hsa-miR-558 hsa-miR-616-5p hsa-miR-640 hsa-miR-6744-3p hsa-miR-6778-3p hsa-miR-6790-3p hsa-miR-6821-3p hsa-miR-6878-3p hsa-miR-7152-5p
hsa-miR-764
